# rRNA export from nucleus (GO:0006407)

Organism: Homo sapiens
Source: miEAA, GO Annotations indirect mature

microRNAs (63):
- hsa-miR-1298-5p
- hsa-miR-3121-3p
- hsa-miR-5186
- hsa-miR-16-1-3p
- hsa-miR-93-5p
- hsa-miR-6820-3p
- hsa-miR-6891-5p
- hsa-miR-4709-5p
- hsa-miR-7161-5p
- hsa-miR-524-5p
- hsa-miR-3671
- hsa-miR-3164
- hsa-miR-125a-5p
- hsa-miR-6728-3p
- hsa-miR-548u
- hsa-miR-25-3p
- hsa-miR-296-3p
- hsa-miR-93-3p
- hsa-miR-149-5p
- hsa-miR-4450
- hsa-miR-607
- hsa-miR-6833-3p
- hsa-miR-586
- hsa-miR-2115-3p
- hsa-miR-646
- hsa-miR-4768-5p
- hsa-miR-15b-5p
- hsa-miR-4484
- hsa-miR-31-5p
- hsa-miR-4428
- hsa-miR-92b-3p
- hsa-miR-320a-3p
- hsa-miR-5197-3p
- hsa-miR-134-5p
- hsa-miR-4521
- hsa-miR-106b-5p
- hsa-miR-6888-5p
- hsa-miR-3118
- hsa-miR-3529-3p
- hsa-miR-520d-5p
- hsa-miR-144-3p
- hsa-miR-182-5p
- hsa-miR-625-5p
- hsa-miR-6817-3p
- hsa-miR-23b-3p
- hsa-miR-193b-3p
- hsa-miR-4668-5p
- hsa-miR-23a-3p
- hsa-miR-8087
- hsa-miR-125b-5p
- hsa-miR-421
- hsa-miR-92a-3p
- hsa-miR-4468
- hsa-miR-598-3p
- hsa-miR-7110-3p
- hsa-miR-3173-3p
- hsa-miR-451a
- hsa-miR-8053
- hsa-miR-6809-5p
- hsa-miR-335-5p
- hsa-miR-32-5p
- hsa-miR-4696
- hsa-miR-6873-3p
